Organism: Rattus norvegicus
Source: Rat Genome Database disease ontology annotations
Evidence codes: ISO sequence orthology; ISS sequence or structural similarity

Genes annotated directly (1):
- Lmod3 (leiomodin 3): ISO from OMIM; ISO from ClinVar PMID:17576681; ISS from MouseDO

Disease: nemaline myopathy 10
A nemaline myopathy characterized by early-onset generalized muscle weakness and hypotonia with respiratory insufficiency and feeding difficulties that has material basis in homozygous or compound heterozygous mutation in the LMOD3 gene on chromosome 3p14.
Identifier: DOID:0110931
Synonyms: congenital myopathy 10; LMOD3-RELATED CONDITION; NEM10
Parent terms: is a autosomal recessive disease; is a nemaline myopathy
